Gene list: hsa-miR-4486
Species: Homo sapiens
Database: Harmonizome dataset TargetScan Predicted Conserved microRNA Targets
Link: http://www.targetscan.org/cgi-bin/targetscan/vert_70/targetscan.cgi?mirg=hsa-miR-4486
Set type: microRNA
Association: target gene-microRNA associations predicted using conserved miRNA seed sequences
Measurement: association by computational motif search

Genes (80):
MAP2K4, CD247, MLLT6, MEX3C, SZRD1, BCL2L2, PAF1, EVI5L, PPM1A, SRPRA, GDNF, MICOS10, GUCY1A2, CACNA1I, PGAP2, NOTCH2, KCNK2, CELF6, AHCYL2, CASC3, PBX1, HNRNPA2B1, IGFBP4, HSPB6, GRHL2,
ABAT, OXSR1, LRRTM3, HSF5, CD83, TLN2, CISD3, CHL1, KIAA0930, CNIH2, KLLN, QKI, LRRC41, FBXL20, SLC6A4, FGD3, GALNT17, TSR2, FZD7, ITGA5, ANKRD52, TBX15, TSPAN18, CA5B, ZHX3,
PHF21A, SEMA3G, KLC2, KHK, FBXO41, STX1B, PEAK1, PTGFRN, KPNA6, ATP1B2, SOCS7, NDRG4, RIMS3, ADARB2, STN1, ZDHHC18, SP1, PTPN14, SLC23A2, HEYL, FAIM2, ZMAT3, PLEKHM3, FOXN3, AAK1,
ADAT2, N4BP3, ATP2B2, ZBTB7B, TRABD2B
